GOBP_MAINTENANCE_OF_PROTEIN_LOCALIZATION_IN_ORGANELLE
Homo sapiens, MSigDB 2026.2.Hs, GO biological process

maintenance of protein localization in organelle

Exact source: GO:0072595

Members (37):
PML, TAF8, OS9, SYNE1, TOPORS, ARL2, PINK1, INSIG1, SUN1, SUPT7L, PARK7, HK1, HNRNPU, PDIA2, FAM76B, KDELR1, FREY1, RER1, GPAA1, TSPO, TAF3, HSPA5, RANGAP1, INSIG2, SKP1,
MORC3, KDELR3, KDELR2, SUN2, BARD1, SP100, ERLEC1, HK2, PGR, BBS4, ARL2BP, AKT1
